stress induction of hsp regulation
Homo sapiens, Harmonizome dataset Biocarta Pathways

Link: http://cgap.nci.nih.gov/Pathways/BioCarta/h_hsp27Pathway
Set type: pathway
Association: protein-pathway associations from curated pathways
Measurement: association by literature curation

Genes (14):
ACTA1, APAF1, BCL2, CASP3, CASP9, CYCS, DAXX, FAS, FASLG, HSPB1, IL1A, MAPKAPK2, MAPKAPK3, TNF
